Organism: Homo sapiens
Source: Enrichr library PhenGenI Association 2021
Set type: genes mapped to variants associated with a trait
Resource: https://www.ncbi.nlm.nih.gov/gap/phegeni

Genes (174):
ABO ADAMTS20 ANKRD12 ANXA1 APTX ARL2BPP8 ARL4C ATP13A4 ATP6V1G1P7 ATP8B1 AVEN BAK1P2 BCAR1 BLOC1S4 BORCS8 BORCS8-MEF2B C10orf67 C14orf180 C1orf94 CAB39L CCN3 CDC42BPG CEND1P1 CHST3 CLPTM1L
COX6CP4 CPNE7 CRBN CTIF CTNNA2 CTRB1 CTRB2 CTTNBP2 DAPK3 DISC2 DNAJA1 DPEP1 EBF1 EMILIN2 EML6 ENPP2 FAM149A FGF12 FNBP1L GAPDHP21 GPR166P GPR45 GRP GRPEL2P1 HMGB1P29
HMGN1P19 HMGN2P11 HNF1A HNF4G HNRNPA1P8 HSPA8P10 HSPE1P20 HULC IMPG2 INHBA ISCA1P3 JPH1 KCNH8 KIAA0232 KIAA1217 KIAA1549 KLF3 KRT19P1 L3MBTL4 LINC-PINT LINC00469 LINC00472 LINC00701 LINC00824 LINC00861
LINC00867 LINC00943 LINC01111 LINC01248 LINC01249 LIPM LOC100505549 LOC102723465 LOC102724234 LOC102724406 LOC102724495 LPAR1 LPIN2 LSM8 MAP3K7 MARK2P11 MARK2P12 MARK2P15 MGST2 MIR1204 MIR1208 MIR1254-2 MIR4457 MIR4464 MIR4510
MIR552 MIR8052 MN1 MRPS16P2 MRPS36P5 MRPS9 MSX1 MYC NDST3 NPVF NR5A2 NRG3 NT5C3AP1 NXPH1 OBI1-AS1 ODAD2P1 OFCC1 OR13C3 OR13C4 OR52B2 OR52W1 PFKP POC1B PRELID3B PREX2
PRKCA PRLHR PVT1 PYDC2 RAB44 RAC2 RBMS3-AS2 RCBTB2P1 RNA5SP158 RNA5SP484 RNF32-DT RNU7-51P RNY1P8 RORB RPL15P22 RPL23AP16 RPL38 RPL7P30 RPL7P45 RPS11P2 RPS3AP32 SEC11C SGMS1 SHH SIM1
SIPA1L2 SLC9A7P1 SMOC1 SMTN SMU1 SNORD3P3 STX18-AS1 SUGCT SUMF1 SYNDIG1 TERT TGFBR2 THAP12P8 TMEM213 TOP1 TP63 TRD-GTC1-1 TRIB1 TRIM60P13 TTC4P1 UBA52P1 ZNF608 ZNF831 ZWINT

Gene list: Pancreatic Neoplasms
